# 45S pre-ribosomal RNAs (RNA45S)

Organism: Homo sapiens
Source: HGNC gene groups

The sequences coding for ribosomal RNAs are present as rDNA repeating units, designated RNR1 through RNR5, in the p12 region of chromosomes 13, 14, 15, 21 and 22. A 45S rRNA which serves as the precursor for the 18S, 5.8S and 28S rRNA, is transcribed from each rDNA unit by RNA polymerase I. The number of rDNA repeating units varies between individuals and from chromosome to chromosome, although usually 30 to 40 repeats are found on each chromosome. [Note that the clusters are extremely difficult to sequence and are therefore not represented on the reference genome assembly. Each gene symbol below is representative of one 45S pre-ribosomal RNA repeat unit per repeat cluster]

Members (5):
- RNA45S1 (RNA, 45S pre-ribosomal 1)
- RNA45S2 (RNA, 45S pre-ribosomal 2)
- RNA45S3 (RNA, 45S pre-ribosomal 3)
- RNA45S4 (RNA, 45S pre-ribosomal 4)
- RNA45S5 (RNA, 45S pre-ribosomal 5)

Further genes annotated to more specific terms (15):
- RNA18S1 (RNA, 18S ribosomal 1)
- RNA18S2 (RNA, 18S ribosomal 2)
- RNA18S3 (RNA, 18S ribosomal 3)
- RNA18S4 (RNA, 18S ribosomal 4)
- RNA18S5 (RNA, 18S ribosomal 5)
- RNA28S1 (RNA, 28S ribosomal 1)
- RNA28S2 (RNA, 28S ribosomal 2)
- RNA28S3 (RNA, 28S ribosomal 3)
- RNA28S4 (RNA, 28S ribosomal 4)
- RNA28S5 (RNA, 28S ribosomal 5)
- RNA5-8S1 (RNA, 5.8S ribosomal 1)
- RNA5-8S2 (RNA, 5.8S ribosomal 2)
- RNA5-8S3 (RNA, 5.8S ribosomal 3)
- RNA5-8S4 (RNA, 5.8S ribosomal 4)
- RNA5-8S5 (RNA, 5.8S ribosomal 5)

Identifier: HGNC group 1382
Parent terms: subgroup of Ribosomal 45S RNA clusters (RNR)
Child terms with annotated genes: 18S ribosomal RNAs (RNA18S) (5); 5.8S ribosomal RNAs (RNA5-8S) (5); 28S ribosomal RNAs (RNA28S) (5)
